# peptidyl-lysine trimethylation

Organism: Arabidopsis thaliana
Source: Gene Ontology annotations
Aspect: biological process
Evidence codes: IDA direct assay

The methylation of peptidyl-lysine to form peptidyl-N6,N6,N6-trimethyl-L-lysine.

Genes annotated directly (1):
- LSMT-L (Rubisco methyltransferase family protein): acts upstream of or within, IDA PMID:22547063

Identifier: GO:0018023
Parent terms: is a peptidyl-lysine methylation
